# cleavage body

Organism: Schizosaccharomyces pombe
Source: Gene Ontology annotations
Aspect: cellular component
Evidence codes: IDA direct assay

A nuclear body that contains proteins involved in pre-mRNA 3'-end cleavage and polyadenylation, such as DDX1, CSTF2 and CPSFs, as well as the transcription factors TFIIE and TFIIF. Cleavage bodies are localized adjacent to Cajal bodies and are involved in mRNA3'-end processing.

Genes annotated directly (5):
- pab2 (poly(A)-binding protein Pab2): is active in, IDA PMID:21317872
- pcf11 (cleavage and polyadenylation specificity factor): is active in, IDA PMID:21317872
- pla1 (mRNA cleavage and polyadenylation specificity factor poly(A) polymerase Pla1): is active in, IDA PMID:21317872
- red1 (protein Red1): is active in, IDA PMID:21317872
- rrp6 (exosome 3'-5' exoribonuclease subunit Rrp6): is active in, IDA PMID:21317872

Identifier: GO:0071920
Parent terms: is a nuclear body
